Organism: Homo sapiens
Source: Enrichr library Rummagene signatures
Set type: gene sets mined from supplementary tables of open-access papers
Resource: https://rummagene.com/

Labelled up (1419):
ISCA1, ODF2, WARS2, PPP4R4, NFU1, AVL9, PSMD12, POPDC3, SCAMP5, RSL24D1, MDH2, API5, TIMM23B, PUF60, CARS1, NECTIN3, NDUFV1, PSMD11, RPS6KC1, UEVLD, MRPS35, BABAM1, SRRD, RWDD2B, RAB3A,
STRAP, CCDC51, ZNF318, CXXC4, PSMA5, HGSNAT, STAR, CCSER2, ABCF3, UCHL1, HMGCS1, ZNF267, DUSP2, IMMT, RAB6A, SDHA, TBC1D19, BCAT1, HACD1, NF1, CMKLR2, TMED2, NEFH, PAK6, QPCT,
SGSH, ZNF841, PPP1R2B, MAGED1, MOAP1, ARF4, PGRMC1, IARS2, ACSL3, ADSS2, PRMT5, POLR3K, NECAP1, IFT52, PHTF1, PARN, AGTPBP1, GNS, TPGS2, CYP2E1, PDZD8, SUPT4H1, PCMT1, YWHAZ, HSPD1,
RAP1GDS1, CRKL, TSPAN13, SCN8A, MAPK9, SOS1, MRPL58, MRPL46, TIMM8B, ARHGDIG, AVEN, VLDLR, SLC38A6, RASAL1, ZKSCAN5, PYCR3, HSPA9, GNAS, SLC25A11, PEX6, PREPL, UQCRQ, TUSC2, BRF2, SCAMP1,
RAB7A, ELP5, COPS8, HEMK2, UQCC1, WDR70, PRC1, CALY, SPATS2, SLC39A7, MAPRE3, DHDDS, TRIM27, MAPK1, GMFB, ATP1A1, APOO, TOLLIP, TLK1, DLAT, NUDT4, AMIGO3, UROS, PPP1CA, WBP11,
PEMT, DNAJA1, HSF2, EXOC2, OLFM1, NUDCD3, MRPS30, DDX10, MCF2, HSPA8, GRIA3, GRIA4, CNIH3, SMAP1, FAM174B, MSH2, GOSR2, SRPRB, PIK3R3, ABHD10, SRSF2, KPNA1, AHNAK2, CDK5R2, FLOT1,
SLC25A3, CKMT1A, TBPL1, PPL, IMP4, DNAJC6, MED6, WASHC5, PRMT7, COG8, ATP1A3, POLR3B, KIFBP, WTAP, PSMC3, BRCC3, PNPO, PANX1, YAF2, SRD5A3, AACS, TSPYL1, AGK, SRSF3, KCNJ6,
ARFGEF2, KIAA0319, ATP5MF, TRIP12, CCDC91, RAB6B, OGFOD1, PLAAT1, DMAC2L, SPATA7, PTGES3, RASA1, LIMK1, MTMR1, FAM110B, RFK, SPCS3, BFSP1, SAR1A, ME2, COG5, GOT1, TMEM177, SEZ6L, BTBD8,
PTPRF, MRPS7, COX7A2L, HLTF, PSMD7, PFKM, NSG2, HSP90AB1, VAMP4, MAST1, USP13, REEP2, PSMC5, ENO2, INPP4B, SPRY4, ARL3, PPP3R1, GAPDH, SLC30A9, NDUFB5, TUBA3C, DDX28, ACTG1, NAP1L2,
DCAF17, TMEM208, LRRC49, TMEM183BP, NDUFC2, DUSP4, ACOT8, LAMTOR5, CCNB1, DET1, PRAF2, EIF2B3, CADPS2, BYSL, YTHDF2, PFN2, SLC25A32, TSPYL6, TMEM70, TFCP2, SLIRP, INA, PCSK1, MAGED2, MSANTD3-TMEFF1,
RFX5, GLRX2, GNB5, ATP6V0B, FKBP3, INPP5F, GYG1, FIBP, DCAF6, AP2M1, SMC2, NCALD, NDUFA1, MTMR2, TFB2M, CLASP2, CDK5, VBP1, SCFD1, NDFIP1, COXFA4, MTX2, ADO, BRD9, AMIGO2,
MFSD6, B9D1, MRPS15, PNMA8A, B3GNT2, CARF, STEAP1B, SAE1, GTF2H5, TOMM22, ATP2C1, RET, PPP1R2, BEX4, CREBL2, FBXO21, OLA1, P2RX5, BCAS2, TEX10, ACTR6, GLMN, NCDN, MAD2L1, ERP29,
VDAC1, IARS1, ATP5F1B, STK39, APEX1, TM7SF2, LDHB, AGPS, B4GALT7, GFPT1, ENTPD4, CERS6, WSB2, KIF2A, CTNNA2, GALNT11, NDUFS3, ARFGEF1, ABITRAM, TNFRSF21, CKMT1B, MLH3, CSNK1G3, INTS13, TTC19,
CORO2A, CHN1, RRAGB, PFDN4, PLEKHB2, KIN, TUBGCP3, SEC22B, NETO2, TM9SF2, HIVEP1, LSM4, ZDHHC13, NME5, RAC1, ACTL6B, APLP2, RNASEH2B, ERI3, PGK1, SNX10, DNM1L, TSPYL4, YWHAB, MRPL42,
DPY19L1, COPS3, NOP10, SPRYD7, ITFG1, TUBGCP4, CDH8, PLPBP, ETNK1, LIAS, GPKOW, CIAO1, TRAF3, OSBP, FHL2, HSBP1, APEH, PCNX2, PPA2, MZT2A, GCLM, PEX11B, GGCT, METTL1, AZIN1,
ACADSB, DHX15, SLC25A22, GPR85, SYT1, PSME3, COQ2, SSX2IP, BABAM2, FGF12, DOP1A, ATXN7L3B, STEAP1, B4GALT6, PDCD2, ANAPC10, TIMM23, MTPAP, DHRS11, HBQ1, OAZ1, UBFD1, PDXK, MRPS22, UBE2M,
PNKP, ATP9A, EXTL2, COX7A2, SEC31A, CCT5, STXBP5L, RUNDC3A, PIGB, MTCL1, NDUFAF5, PCYOX1L, GLS, TTC1, VARS1, UCHL5, BNIP1, TBC1D9, ITPA, MBOAT7, LYRM4, NDUFAF1, BTN2A2, RABL3, CACNB3,
ARG2, ATP6V1G1, ZNF45, PSMD5, HPRT1, METAP2, SRPK2, CRMP1, UAP1, RAB4A, F8, PPA1, RAB6C, CGREF1, RCN2, IDH3G, TDRKH, NUS1, DPM1, NDUFA8, PDGFD, OXCT1, ZMYM4, SUSD4, GAPVD1,
CYFIP2, DCTPP1, DCTN6, COPS5, NUP93, SYT5, KIF3A, ARL4C, TSPAN3, NDUFA9, STXBP1, GAP43, RAD51C, CLIP3, INPP4A, UBE2K, KCND3, IMP3, MRPL22, TFR2, NELL1, RAB3GAP1, ACOT13, INSIG1, ACLY,
HPGD, ORC4, SYNGR3, TMED3, ICMT, GCFC2, CCT4, TRAP1, TMEM209, ZMAT4, SLBP, PCP4, CLTC, MAPK8IP2, NIF3L1, SNX4, NIT2, DGKB, SLC33A1, NDRG3, H2AZ1, DCUN1D4, ELAVL4, NSG1, ANAPC13,
NARS2, NAPA, MIA3, TOR1A, PDCD6, MAPKAP1, ME3, EXOC1, TRIM32, UBE2NL, RCHY1, RTN1, FBXO3, DPP3, FARS2, GABRA5, HSPA4L, YIPF1, PMS2, RNMT, FBXW2, FARSA, KLHL7, EEF1E1, SEH1L,
TSN, RBX1, TRAPPC12, PEDS1-UBE2V1, USP46, ZFAND1, ATP5F1A, TIMM10B, NEDD4L, LAPTM4B, TTLL1, CHMP3, UBE2D1, ACO2, POLR3G, NEU1, RBM3, ZC4H2, PTPRN2, IQSEC1, PTRH2, VSNL1, STOML2, DHRS7B, CX3CL1,
MLH1, LRRC40, LBX2, CACNA2D1, ME1, CISD1, BZW2, CABYR, PVR, RGS4, PCLO, NDUFA10, LDHA, SV2A, MRTO4, CAPZA1, EFR3A, EIPR1, SDF2, MKRN4P, DLG3, ATF2, ACSL6, TUBA1A, DEF8,
NREP, TM2D1, COX11, SSBP1, PSMA2, RARS1, BCL2L13, CYB561, EFNB3, STMN2, ENOPH1, UTP11, RPA3, TWIST1, YEATS4, PLCB4, KPNA4, NPY, ARPC5L, KIAA1549L, MED4, MRPL13, TMEM126B, PSMD13, TTC39A,
NANS, MZT2B, HACD3, NAA35, HINT1, SKIC3, PDIA6, SLC25A14, STAU2, ZNRD2, TAF12, TUBB, SOD1, PPP1R11, EPS15, NME2, COPS2, USP14, TMEFF1, VAMP2, VWA8, FBXO28, ATP6V0E2, CREB3, IDH2,
IRGQ, PDHX, ATP5PF, TMEM183A, NEUROD6, NOL7, NHP2, BPNT2, GCAT, GAS2, SMYD3, NR4A3, NME1-NME2, STAM, NUDT21, PIP4K2B, BASP1, MLF1, ARMCX5, SPTBN2, STK25, TTPAL, NDUFB2, IMPACT, AIFM1,
ASH2L, AP1S1, POMP, FJX1, PLCB1, PSMD1, TPP2, FAIM, RBFOX2, ACAT2, POLR2C, COX6A1, ARPC1A, ASS1, NIPSNAP1, BAG2, GRIN1, DENR, MAGI1, EBP, AASDHPPT, RTN2, BBS7, CDC50A, POLR3C,
PSEN2, PSMB7, ESYT1, DNAJC12, MAK16, PSMB1, ACYP2, MKKS, ACSL4, CITED2, APMAP, PPCS, RGS7, BRD3OS, NEFM, COMMD8, NDUFA6, ARL4D, SEPHS1, RABIF, BRAF, MRPL2, CDADC1, RAC3, ATP6AP2,
TMEM14A, NDUFA7, ACOT7, METAP1, LARP6, GOLT1B, RACGAP1, SIAH2, WDR12, CANX, RWDD2A, CALB1, LEPROTL1, FZR1, TCP11L1, USP9Y, FGF13, MSL1, AUH, CCT2, M6PR, ENC1, SEC61A2, ANKRD17, OCRL,
PSMD6, P4HTM, NR4A2, AGAP2, SENP6, MRS2, GABRA4, SCG2, ST8SIA3, PQBP1, TEX30, ALDOC, PSMB5, BECN1, NQO2, MMADHC, ST3GAL5, SPINT2, KCNJ3, PSMA7, RNF187, FUCA1, CYP26A1, COX6C, TUSC3,
CCNH, DUSP3, EGR1, SUPV3L1, VAMP7, BPHL, MINDY3, PEX3, TIMM17A, EIF3CL, PCDH8, ELOVL4, EDC3, COPS4, TBL1XR1, PDK3, ATP6V1C1, SNRPB2, UBE2N, SC5D, SLITRK5, CUL2, MET, DIABLO, NDUFB6,
FH, SPIDR, SEC23A, COPA, RAB11A, ZW10, ARFGAP2, CPD, SCN11A, MAP2K4, KATNB1, MED21, GPN2, CLCN3, UTP18, EIF3C, LIG4, TMEM135, ENTPD6, DNAJB9, REEP5, PITPNA, GLS2, SHISAL1, PYGL,
MDH1, RTCA, PAK3, COX5A, SLC25A46, PRSS16, SEC23IP, NDUFC2-KCTD14, DUSP14, SYNDIG1, MCHR1, TRIM36, MFF, MTUS2, ZEB1, KIF21B, ELAC2, TESC, PEDS1, MAP2, KYAT3, CDC73, NGLY1, ARF3, ARHGAP26,
SPATS2L, SLC25A17, ACP2, ADD2, DLD, SLC35G2, MCAT, GPATCH2, NOLC1, CD200, PSMA1, CAMK2B, DYNC1H1, RND1, EPCAM, MRPL15, SNAPC5, HSP90AB3P, CAMK1G, GLRX3, FASTKD3, NSDHL, DIMT1, UBE2V2, PRDX3,
PPIP5K2, DDI2, SMARCA2, EEF1A2, SEPHS2, DDX51, FLAD1, NMU, UBXN8, RNGTT, TOPBP1, LRRC47, EGR4, NDUFS2, GEMIN6, QPCTL, GPHRA, TCEAL1, GLOD4, OXA1L, LYRM2, OSBPL3, PTDSS1, MEST, YIPF5,
TTC9, MRPL12, DNAJA2, LRRC20, PEPD, POLE3, IFT81, HK1, GSPT2, SNRPD1, UROD, SNX17, PHB2, PAFAH1B1, RAB27B, GRPEL1, LETMD1, RRAGA, IL13RA2, HS2ST1, PMPCA, GUF1, CASD1, MRPL35, OGDHL,
PAM, AAGAB, PTP4A1, ERO1A, NMD3, MOB4, ATG5, ARHGEF11, PNOC, MRPL48, PAH, DOLK, AGA, FHOD3, DDX41, YKT6, DKK3, MAP3K13, ANKH, KDM1A, PENK, MRPS28, BTN2A3P, NDUFA5, EXOSC4,
HRAS, MED28, TXNDC9, INCENP, KIF3C, RAB11FIP5, PTPN4, MTCH2, BMAL2, IMPA1, PDCD10, BEAN1, SRM, PSMA4, SCLY, ANKRD26, AMPH, PFKP, BCKDK, GSTO1, MRPL11, DUSP12, FHIT, PPP2R5D, PFDN1,
MREG, PSAP, PHF14, CNPY2, PCIF1, WDR46, EBNA1BP2, TNFSF10, CYC1, POLR2K, OAZ2, SERGEF, GSS, PJA2, PCCB, SLC4A3, NCBP1, PLD3, RAB15, B4GALNT1, ANKRD46, ZDHHC4, SHANK2, LYSET, COX6B1,
PIAS2, FECH, THAP4, TOX3, MRM2, MSH3, OAT, OPA1, SPCS1, MARK1, GABRB3, DDX25, COPS7A, MPC2, STAT1, SPOCK3, GNB1, PYGB, SIDT1, TRAPPC2L, GLB1, AMACR, TM9SF3, FBXL2, DYNC1LI1,
CDC27, STX18, NSF, NUBPL, CUTA, PSMB6, TXN, CCT8, AP3M2, BUB1B-PAK6, CAND1, ENSA, GOLPH3L, TUBA3D, NME2P1, DBNDD1, MRPL16, STMN3, TUBA1C, DSTN, GOT2, MCTS1, SCG3, CCT6B, CACNA1D,
EIF5A2, LRRC2, RPGRIP1L, NDC1, ERC2, DCTD, SCG5, TIMM10, PSMD10, MLLT11, GGH, DOK5, ATP2B2, ABCE1, RABGGTB, ATP6V1H, MPI, ATP5F1C, SRSF9, THOC7, EXOSC9, DZANK1, TRPM2, PPP2R1A, ALDH1A3,
ATXN10, CAPRIN1, GHITM, CAPZA2, VDAC3, DYNLT3, NAA11, TAF9, PSMD14, SMS, FOCAD, CPSF6, RMND1, IVD, CCDC22, SLC25A5, USO1, SLC4A8, CUEDC2, FDPS, RPAP3, KCNK1, THNSL1, NUDT11, PRPS1,
RNFT2, RFC3, AK5, PLCH1, CELF2, SRR, SNRNP27, COMMD10, HCCS, FASTKD5, RAB35, GMDS, RTN3, HLCS, ZWILCH, PRPF19, METTL22, STYK1, AP2S1, SLC39A9, HNRNPA0, DBP, HTRA2, KIF11, NEDD8,
SNAP91, DDA1, EAPP, MKRN1, GLRB, TCP1, RBM12, GNAI1, MEAF6, EXOG, ADAM23, FAM216A, ATP13A2, SYBU, SYNCRIP, TIMCC, DGUOK, PSMB2, PITRM1, PDSS2, BDNF, CMPK1, TRMT11, TASP1, VAMP1,
LY6H, DYNLRB1, TUBB3, PPID, TMEM97, PSMG1, ASIC2, CLGN, MYL6B, ZWINT, TAC1, BLVRA, ARHGAP19, CLCN4, UBE3B, ELOVL6, ABCF1, TPBG, CCDC6, ZNF407, PTGES3L-AARSD1, NEFL, ACTR3B, PPME1, NUDT10,
MRPL23, DEPDC5, SMARCA4, NOL4, SRD5A1, FKBP11, UQCRC2, CAPNS1, NAA50, CELF1, PSMD4, CETN2, TYW2, GAD1, RANGAP1, CHGB, METTL13, DCLK1, RER1, FOXK2, AP3B2, TRPC4AP, ENTPD3, TBC1D30, RANBP6,
ATP5MC1, SKIC8, ZNHIT3, EIF2B2, BTN2A1, TERF2, SLC35B1, PIGP, HARS1, INSIG2, DDAH1, COCH, CKAP5, UQCRC1, PSMD2, TUBB4B, EAF2, JMJD4, WARS1, MAN1C1, PSMA3, MECR, MRPS27, ARPP19, RPS6KA3,
RPP14, DDX1, PPP3CB, PPP2CA, UBA5, ACP1, PAK1, SLC39A6, DRG1, MTO1, LRP12, PPP1R2P1, CIAPIN1, PBX1, TXNL4A, EPHX2, USPL1, ORC5, BNIP3, ZNF593, TUBA1B, ATP6V1A, TAC3, RNF103-CHMP3, ASAH1,
ZMPSTE24, PEX1, AARSD1, SNU13, PIGH, TSNAX, UBE2A, HABP4, NECAB3, POP4, MOSPD1, CDC40, AP2B1, RTF1, DDB1, FEN1, FAM234B, PLAA, DYNC1I1, COQ3, TUBA4A, PRKACB, RIMBP2, AIMP2, ALG13,
CFL1, SNCG, JPT1, CHMP1B, AGMAT, SCRN3, ADK, GABBR2, ARL1, AKR1A1, DNAJB6, TMEM41B, ORC3, PRKCD, GPHRB, HMGCR, PIH1D1, SMARCA1, HSPA13, VPS33B, MYO5A, ARIH1, NPTX2, PWP1, PIN1,
MAGOH, MRPL18, NNT, MTMR6, RANBP9, COX8A, LANCL1, GLA, ATP8A2, RIMS1, SULT4A1, UNC13A, NDUFB3, HEATR3, TRAPPC3, GET1, PEX7, THY1, TUBB2A, SMPD3, EIF2S1, RPA2, C1QBP, GDAP1, CDKN3,
NAPG, RAN, PTGES2, PTPRN, ECD, CA10, XPA, RPRD1A, CKAP2, ATF7IP2, ARMC8, AP5M1, CDC37L1, RPP40, SST, PTS, SKAP2, NCKAP1, NAT10, THTPA, ZNF836, CDC123, GLCE, EGFL6, UTP25,
MAD2L1BP, PLS1, TOMM70, COPS6, POLDIP2, CTPS1, NOP16, RUSC1, RALB, PJA1, LZTFL1, SENP5, GLO1, RABL2A, COX7A2P2, ARF5, USP11, COMMD9, PELO, LAGE3, TARS1, RRM1, MIPEP, NDUFAB1, ADSL,
RABL2B, DCTN3, LGALS8, MRPS18A, DEDD, EMC9, RAB1A, IGSF3, RPS20, AGBL5, RAB6D, MRPL4, GDI2, SERPINI1, MRPS33, UXS1, DZIP3, SLC12A2, SNRNP25, ATP6V1B2, DGKI, LYRM1, B3GALNT1, TUBGCP5, VRK1,
TBP, SMYD2, ATR, ASB6, G3BP2, BZW1, FZD3, TPI1, GTF2H1, TRAPPC2, GSTZ1, NDUFA3, PARL, CYB5A, TBCE, UCK2, PLA2G4A, CMAS, PARP2, PIK3R4, BLMH, INSM1, NSA2, PPAT, RAB36,
NRIP3, LANCL2, ANXA6, PDLIM7, SUMO1, PNMA2, LCMT1, SUMO3, PSMD8, CUL4B, CHCHD3, NMNAT2, GPI, PSD3, DNM1, SMPX, ELP3, NDUFB11, ATG7

Set: PMC3930576-pgen.1004173.s004.xls-2 CNS Down 1 CANCER Up-1509 Genes
Study: PMC3930576
